Neutrophil, Intestine
Homo sapiens, CellMarker 2.0

Cell Ontology: CL:0000775
Papers: Deep Analysis of the Peripheral Immune System in IBD Reveals New Insight in Disease Subtyping and Response to Monotherapy or Combination Therapy. Cellular and molecular gastroenterology and hepatology 2021 (PMID 33813036) | Stem-like intestinal Th17 cells give rise to pathogenic effector T cells during autoimmunity. Cell 2021 (PMID 34875227)
Tissue: Intestine
Condition: normal

Marker genes (6):
- Ly-6C: experiment (PMID 34875227)
- ITGAM (integrin subunit alpha M): experiment (PMID 34875227)
- Gr1: experiment (PMID 34875227)
- FCGR3A (Fc gamma receptor IIIa): reported as CD16; experiment (PMID 33813036)
- SSC-A: experiment (PMID 33813036)
- PTPRC (protein tyrosine phosphatase receptor type C): reported as CD45; experiment (PMID 34875227)
